autosomal dominant mutilating palmoplantar keratoderma with periorificial keratotic plaques
Xenopus tropicalis, Alliance of Genome Resources disease annotations

A mutilating palmoplantar keratoderma with periorificial keratotic plaques that has material basis in heterozygous mutation in the TRPV3 gene on chromosome 17p13.2.

Identifier: DOID:0112013
Synonyms: autosomal dominant Olmsted syndrome; mutilating palmoplantar keratoderma with periorificial keratotic plaques 1; OLMS1; Olmsted syndrome 1; PPKM1
Parent terms: is a autosomal dominant disease; is a mutilating palmoplantar keratoderma with periorificial keratotic plaques
Evidence codes: IEA electronic annotation

Associated genes (1):
- trpv3 (transient receptor potential cation channel, subfamily V, member 3): implicated via orthology, IEA based on TRPV3 (Hsa)
